Curated Gene Ontology annotations of one organism
Evidence codes: ISS sequence or structural similarity

protein homodimerization activity (molecular function, GO:0042803)
- APOA1 (Apolipoprotein A-I): enables, ISS

extracellular region (cellular component, GO:0005576)
- APOA1: located in, ISS

Organism: Cebus imitator
